Organism: Homo sapiens
Source: Harmonizome dataset COSMIC Cell Line Gene CNV Profiles
Set type: cell line
Association: gene-cell line associations by copy number variation of gene across cell lines
Measurement: copy number variation by microarray

High copy number (123):
SLC6A5, HTATIP2, PRMT3, DBX1, NAV2, PSMA1, MEN1, EHD1, PDE3B, SF1, NRXN2, MAP4K2, COPB1, PYGM, RASGRP2, CYP2R1, CDC42BPG, SNORA1, THAP12, ARHGAP9, GLI1, INHBE, DDIT3, MARS1, MBD6,
DCTN2, S100A11, S100A10, EEF1AKMT3, DTX3, CHD1L, LOC728989, NBPF12, CYP27B1, NBPF10, FMO5, LINGO4, HYDIN2, TSFM, TDRKH, CELF3, SNX27, LOC100132111, ACP6, MRPL9, MARCHF9, TCHHL1, METTL1, TCHH, THEM5,
RIIAD1, AVIL, C2CD4D, OAZ3, RORC, BCL9, RPTN, THEM4, PIP4K2C, AGAP2-AS1, TSPAN31, SLC26A10P, PRKAB2, AGAP2, B4GALNT1, HRNR, CDK4, LINC00624, NBPF13P, ARHGEF25, TUFT1, MIR554, CGN, TNFAIP8L2-SCNM1, TIPE2,
RFX5, SELENBP1, LYSMD1, SCNM1, MLLT11, SETDB1, PSMD4, CERS2, VPS72, PSMB4, GABPB2, PI4KB, POGZ, C1orf56, PIP5K1A, ZNF687, TMOD4, CDC42SE1, SEMA6C, ANXA9, BNIPL, PRUNE1, MINDY1, RPRD2, ARNT,
CTSS, CTSK, GOLPH3L, HORMAD1, ENSA, TARS2, FALEC, ECM1, MIR4257, MCL1, ADAMTSL4, MYEOV, FGF3, FGF4, CCND1, FGF19, LTO1, ADAMTS20, PUS7L, TWF1, IRAK4, TMEM117, MUC19

Low copy number (10):
OS9 KIF5A LINC00351 SLITRK6 LINC00333 SLITRK1 ATP1B2 TP53 OR51A4 HCG4B

Gene set: LNZTA3WT4
disease: glioblastoma; p53 expression under tetracycline-induced promoter (Cell Line Ontology, CLO_0007371)
